# nephronophthisis 12

Organism: Danio rerio
Source: Alliance of Genome Resources disease annotations
Evidence codes: IEA electronic annotation

A nephronophthisis that has material basis in homozygous or compound heterozygous mutation in the TTC21B gene on chromosome 2q24.

Associated genes (1):
- ttc21b (tetratricopeptide repeat domain 21B): implicated via orthology, IEA based on TTC21B (Hsa)

Identifier: DOID:0111119
Synonyms: NPHP12
Parent terms: is a Joubert syndrome; is a nephronophthisis
